Organism: Homo sapiens
Source: DIANA-TarBase v9 (part 1 of 3)

Targets supported by CLASH (1):
- VTI1A (vesicle transport through interaction with t-SNAREs 1A)

Targets supported by CLASH, HITS-CLIP (1):
- PITPNA (phosphatidylinositol transfer protein alpha)

Targets supported by Chimeric fragments (35):
AGPAT3, AKR7A2, CABLES1, CCNA2, CFAP97, CHAC2, FBL, H4C3, HOXB9, HS3ST3B1, KCTD20, LRIF1, NACA, NDUFAF6, NFKBIA, PI4KB, PRDX4, R3HCC1L, RPS15, SLFN11, SNCA, STAG2, STEAP3, TES, TNIP2,
UBB, VAMP2, VPS29, WDR74, XPO4, ZFP41, ZNF404, ZNF639, ZNF740, ZNF776

Targets supported by Chimeric fragments, HITS-CLIP (31):
ABI2, BACH2, BIRC6, CDV3, CERK, EIF6, ERAL1, HIPK2, HOXC13, HPSE, KIF3A, KLF6, LAPTM4A, MFHAS1, MGAT4B, PMAIP1, POLE3, PRRC1, PRSS12, RPL27, RRM1, RRP12, SATB1, SLC71A1, SMCO4,
SV2A, YIPF6, ZBTB21, ZNF181, ZNF287, ZSWIM8

Targets supported by Chimeric fragments, HITS-CLIP, PAR-CLIP (68):
- MARCHF6 (membrane associated ring-CH-type finger 6)
- ZNF264 (zinc finger protein 264)
- STARD3 (StAR related lipid transfer domain containing 3)
- UBE2Q2 (ubiquitin conjugating enzyme E2 Q2)
- BBX (BBX high mobility group box domain containing)
- DCAF8 (DDB1 and CUL4 associated factor 8)
- TMEM267 (transmembrane protein 267)
- BTG3 (BTG anti-proliferation factor 3)
- CDK5R1 (cyclin dependent kinase 5 regulatory subunit 1)
- SMC4 (structural maintenance of chromosomes 4)
- SEPTIN2 (septin 2)
- FUBP1 (far upstream element binding protein 1)
- KIF5B (kinesin family member 5B)
- ATL2 (atlastin GTPase 2)
- ACTL6A (actin like 6A)
- SEC61A1 (SEC61 translocon subunit alpha 1)
- SCLY (selenocysteine lyase)
- YARS1 (tyrosyl-tRNA synthetase 1)
- GIGYF1 (GRB10 interacting GYF protein 1)
- CTNNB1 (catenin beta 1)
- KLHL42 (kelch like family member 42)
- SUPT16H (SPT16 homolog, facilitates chromatin remodeling subunit)
- PROSER3 (proline and serine rich 3)
- KPNB1 (karyopherin subunit beta 1)
- BNIP2 (BCL2 interacting protein 2)
- PHF19 (PHD finger protein 19)
- RO60 (Ro60, Y RNA binding protein)
- ARID4B (AT-rich interaction domain 4B)
- ANKRD50 (ankyrin repeat domain 50)
- TUBB4B (tubulin beta 4B class IVb)
- MID1 (midline 1)
- MDM2 (MDM2 proto-oncogene)
- SMIM13 (small integral membrane protein 13)
- LIN54 (lin-54 DREAM MuvB core complex component)
- TIMM17A (translocase of inner mitochondrial membrane 17A)
- AP3S2 (adaptor related protein complex 3 subunit sigma 2)
- CPD (carboxypeptidase D)
- ZNF292 (zinc finger protein 292)
- NEDD4 (NEDD4 E3 ubiquitin protein ligase)
- RAB5C (RAB5C, member RAS oncogene family)
- OTUD1 (OTU deubiquitinase 1)
- WAC (WW domain containing adaptor with coiled-coil)
- SMG7 (SMG7 nonsense mediated mRNA decay factor)
- ZBTB4 (zinc finger and BTB domain containing 4)
- SIK1 (salt inducible kinase 1)
- MAP7D1 (MAP7 domain containing 1)
- CMIP (c-Maf inducing protein)
- APEX1 (apurinic/apyrimidinic endodeoxyribonuclease 1)
- CAD (carbamoyl-phosphate synthetase 2, aspartate transcarbamylase, and dihydroorotase)
- MED1 (mediator complex subunit 1)
- NCKAP1 (NCK associated protein 1)
- BAZ2A (bromodomain adjacent to zinc finger domain 2A)
- PHC3 (polyhomeotic homolog 3)
- BTF3L4 (basic transcription factor 3 like 4)
- UBN2 (ubinuclein 2)
- SLC41A1 (solute carrier family 41 member 1)
- SLC35F5 (solute carrier family 35 member F5)
- REV3L (REV3 like, DNA directed polymerase zeta catalytic subunit)
- NFE2L2 (NFE2 like bZIP transcription factor 2)
- TAOK1 (TAO kinase 1)
- LIPT1 (lipoyltransferase 1)
- DICER1 (dicer 1, ribonuclease III)
- SNRPB (small nuclear ribonucleoprotein polypeptides B and B1)
- TNFAIP3 (TNF alpha induced protein 3)
- NFE2L1 (NFE2 like bZIP transcription factor 1)
- RAB5A (RAB5A, member RAS oncogene family)
- ARMC8 (armadillo repeat containing 8)
- VMA21 (vacuolar ATPase assembly factor VMA21)

Targets supported by Chimeric fragments, HITS-CLIP, PAR-CLIP, qCLASH (3):
HEATR6 RNF157 TRIOBP

Targets supported by Chimeric fragments, PAR-CLIP (12):
BLOC1S6, C12orf76, DDX3X, FLAD1, MAP2K3, MTPAP, PSMB5, RBM38, REEP1, SLC4A1AP, TGFB1I1, ZNF8

Targets supported by HITS-CLIP (4986):
TMEM8B, RPRD1A, PSD2, GHITM, AP2A2, ENSG00000285547, RNFT1, ENSG00000285253, ZFP1, DIXDC1, SEMA6D, FAT4, BCS1L, CREG2, SENP8, ENSG00000284946, CPB1, BICD1, NCOA4, RAB33B, MYO1B, FGF9, DCLK1, C2CD5, SND1,
ARHGEF11, THOP1, ELAC2, SERPINH1, C17orf113, SLC35B1, NAGA, PCDH8, POLR1E, ZNF430, HCN1, CDK18, PODXL, OLIG1, PPP1R16B, SGK1, BABAM2, B3GAT1, PARD6G, FHL1, RASGRF2, PTGR2, MYH10, B3GALNT2, ATP2A3,
TAFA2, ANK1, RBBP9, ZNF566, ZNF362, FUNDC2, SPDL1, TMOD2, DISP2, SETD2, GALNT13, XPA, PRAG1, UTY, GABRG3, MATN3, CCDC85A, GRM7, DRICH1, INTS2, MCF2, SLC12A2, MROH8, EMC10, BCL2,
LRPPRC, OSBP, EPN2, PELI1, SHANK3, SPIN1, NAA35, GOLGA4, FGF1, JADE3, ARHGAP21, MRC2, ERBB4, ZYG11B, PHAX, WWC1, SERTM1, ENSG00000258653, USB1, RPL37, TDRD9, DCAF6, TAGAP, C1QTNF4, ISG20L2,
ERBIN, HS3ST2, ZNF66, SMURF1, AKTIP, REV1, TRAF3, CAB39, PCDHA6, UBE2K, CCDC90B, STX5, COL25A1, ZNRF2, ASPH, ZNF667, RASAL2, DIRAS3, CARF, PDIA4, DTWD2, MRPL44, NHP2, BCAM, GABRB2,
TIMP1, MCOLN1, CYP7B1, CHM, ENSG00000273217, CNPY3, SIRT3, DHCR24, PPFIA1, SYNJ2, DNAJC5, ARL2BP, MAPK14, GPRIN3, BTG1, BAHD1, MAU2, SPATA33, WNT3, ZBTB49, CCSAP, ABCA8, RNF208, KCNJ8, MACROH2A1,
PDSS2, HDAC4, PHYHIPL, PEX7, PKP2, MPND, DOLK, PTPRM, ANAPC13, HOXA4, ENSG00000285791, LINS1, DKK1, MYO5A, LANCL2, NGLY1, ZNF281, HGSNAT, SEMA4C, PALM3, LRRTM2, LARP4, ENSG00000285505, MEF2A, PCOLCE2,
ITGA9, MTMR7, LMTK2, ELFN2, RAD54L2, BRINP2, PRR12, KAT6B, PRUNE2, ANGPTL1, ADI1, BMPR1B, HMGXB4, LAMP2, SNCAIP, TUG1, EDARADD, ARL8A, TTBK2, CSTF3, UBE2F-SCLY, OSMR, PRKCA, CC2D2A, ZNF516,
ASXL1, PSMB7, ASB13, RCC2, GPR21, MTUS2, GRB10, NOVA1, AFF3, ZSCAN18, GLCE, UFL1, STX4, JAK2, PTP4A1, UPF2, HSP90B1, CNDP1, DENND4B, FOXRED1, ETNK2, C2orf80, SLC25A27, FOXL2, SGSM3,
PCDH11X, ZNF106, ITFG1, WTAP, COMMD10, NPTN, PFKL, SLF1, CEP162, NUAK1, RBM14-RBM4, MAN2B1, ENSG00000288841, STK24, RHOB, SKIC8, NRF1, PDZD7, BLOC1S1, AFG3L2, DEPTOR, ZNF875, PCDHA7, ARMH3, P2RX6,
TGFBR1, MAP2K5, BRINP1, FAM163B, ACER3, ARPC5L, PACSIN1, CETN2, SLC25A40, SCAI, LPIN1, SCN2A, SCARA3, NUSAP1, SPHKAP, TSPAN13, MITF, MTDH, TMEM150A, ABCC9, SERP2, NAMPT, TMEM198, DIP2C, YES1,
SCN3A, PI4KA, SLC43A3, KLHL3, CHD1, ACACA, RARG, BLNK, LOC122526780, ENC1, SMCHD1, ARHGEF10, RTN3, B4GALT1, CDC6, ETS2, LAMP5, CADM2, OSM, OSBPL8, LUC7L3, CDC42EP4, CDK5RAP2, FAM219A, FAM135A,
SEMA3D, DENND11, ESD, NINJ2, STRN3, TPP1, MVK, EPB41L3, CAT, AGGF1, IRF2BPL, DKK3, RRM2B, CLDN1, CRTAC1, ATP2B4, NCS1, LRRC75A, ZKSCAN8, MLXIP, PPIL3, CEBPG, NBPF8, PTGS2, CDC42BPB,
TPBG, GNAQ, KIFBP, TRAM1, FOXM1, ENSG00000264813, URB2, SEC24A, ALAS1, PRKCZ, USP25, DNAJC10, XPC, NME1, RHOG, ZDHHC14, EPHB1, FKBP14, PEBP1, DGKG, FZD8, FAM20B, HERC6, ENSG00000257921, ANKRD16,
ANKRD11, GPR180, GRAMD2B, BEX2, AP3M2, SERPINE1, UNC5C, EFL1, PRDX6, VWC2L, PWWP3B, PGRMC2, PPIL1, STC1, HDGFL2, BTF3, ANO3, TNIK, ENSG00000288698, RETSAT, USP33, PITPNM2, ITM2B, IFT70B, SOX11,
COQ3, ADCY3, C1QA, NAT10, HGS, MRPS15, COL11A1, CD9, PANK2, ZSCAN29, CTNND2, ENSG00000198211, CACNG8, SLC35F2, ZFAND5, ETFDH, PCDHGA1, HEATR1, ZNF704, ABHD10, ZNF606, GOLGA3, SPPL2B, WASHC2C, ANKRD36C,
C19orf12, PKN1, MAPT, LRRC2, ADAMTSL2, NLGN1, PCDHA1, ANKRD27, ISLR, CCDC127, TSPAN7, MRPL28, ENSG00000258677, SOBP, CYB5A, STX7, KLHL18, DIS3, PNN, UNC5D, TSC22D2, PGP, ZNF711, RDX, BBS10,
SNX18, APEH, RALGPS1, TOGARAM1, ATAD1, TMEM170A, GREM2, ZBTB34, SNRPN, KBTBD11-OT1, HCCS, SNAPC3, PROC, LRATD2, MGAT4A, RIPK2, MSANTD3-TMEFF1, SUCLG1, SORCS3, KBTBD12, SNAP47, SPTBN4, CERT1, SPCS1, UBE2V2,
ENSG00000286239, DHX57, OGFRL1, CENPF, LETM1, BCAR3, NCR3LG1, TMEM230, LPAR4, SRRM4, MBNL3, LRRC40, EHD1, PHF6, SNX13, LMO7, BPHL, IARS2, XYLT1, HDAC9, EIF4A3, PPM1D, GHDC, UTS2B, MTA2,
FBXW5, EXOC2, BOK, PGS1, HHIP, LINGO2, ATP2B3, SEMA6C, SESTD1, PHLDA3, DHX30, SLC50A1, ALG8, SYNE2, DDX31, CD180, DOCK9, UBR2, FRMD5, WBP1, TOB1, PHKA2, RNPC3, ZER1, SMAP1,
UMPS, CLTCL1, RHPN2, FGFR2, PRDM8, SOX12, DIABLO, STX16-NPEPL1, ENSG00000291240, PEMT, PRDX1, DPF2, MNT, SENP6, ANXA6, PDCD7, DSEL, ENPP6, PIGQ, SLC35C1, KIF20A, FBXO41, KHSRP, COL9A3, SHPRH,
ARPC2, KLHL32, PRKG1, COL4A5, PXDN, PSD, SERPINF1, RSC1A1, SCN2B, SERPING1, UPF1, MYC, SLC2A13, PTPRJ, ATP1B3, PANX1, ASB8, DYNC2I1, NFX1, FANCM, RMND1, SSH2, EPHA10, FARSB, CMTM4,
SLC1A4, CLVS2, ALCAM, CNTFR, RHOBTB2, RALGAPB, EPG5, ABCE1, TTC38, TRIM59-IFT80, FMN2, SENP3, PCDHGA12, UAP1, GPX4, TTC7B, MT-CO1, GPR12, RNF10, ANKHD1, RFX6, TMEM196, ZBTB44, RPL5, WDTC1,
VDAC1, VCP, GABRA3, ZFP69, SLC2A1, MAP2K1, COPS4, DESI1, HNRNPUL2, ISCU, ARSA, SYN2, CFB, YIPF5, TCOF1, FAM171A1, ACTR8, ROCK2, EPB41L2, FGD1, TTC28, WARS1, AMOT, SIAH3, PCYOX1,
NCOR2, TMEM254, ZNF540, CMTR1, ATG12, PCP4L1, ABL1, IGFBP2, ITM2A, PTPN23, AVL9, ZMYND19, ARMC9, TAF13, SLC2A12, PEAK1, PAIP2, ENSG00000268173, THSD1, FBXO45, LAMA5, SHTN1, RUFY3, OLR1, ANKRA2,
ENSG00000124593, ENSG00000283809, CASTOR2, ENSG00000285837, RALGDS, METTL4, TRNAU1AP, PCDHA11, KIF7, SYT17, CENPB, ANK3, PIGY, KIF5C, RASL10B, NAV2, DYNC2H1, SLC35B3, NUDT4, LIG4, CACNA1C, PKP4, HNRNPA1, SLC4A4, PDE1B,
CPS1, GATAD1, MEF2C, TEAD1, XPNPEP3, GALK1, UGP2, SHC3, DRP2, NMT2, MBOAT2, NAPA, GPI, CAPN1, CAMLG, KIAA0319, MLH3, XK, NCKIPSD, S100A1, WDR20, ARL4A, CDC42EP2, SEPTIN3, PTPRN2,
RBAK, MTF2, POLR3E, ABCC5, ENSG00000282278, ENSG00000272897, RASAL1, NLGN4X, NAP1L2, NLRP3, MLST8, POGLUT3, PLP2, NME2, STK39, CMAS, BLTP2, SLC17A7, RGL2, TYK2, HNRNPF, PCYT1B, SLTM, LHX2, DOCK7,
PPFIA4, CENPV, PLEKHM2, FLNC, GPT2, CPPED1, STAU2, IDH2, LMTK1, PFKM, MRAS, FSTL3, TRAF7, CAMK2G, ENSG00000285245, PIAS1, ASAP2, TMEM106B, NSFL1C, ATXN10, TMF1, GPR139, CADPS, SLC30A5, LAMB1,
PKM, NAP1L4, CAMSAP1, TMEM170B, DNAJC30, DAP, FBLN7, HYOU1, PRR7, IGLON5, TMEM121B, APOLD1, PRICKLE1, GLB1, TMEM167B, CHCHD6, CD48, ALS2, GJC2, WDR1, ARHGAP29, MT-ATP6, AKIP1, CDKAL1, SIL1,
GTPBP8, NOLC1, TXNRD1, CDK11B, HCN4, HSF2, KAT7, AKAP1, PC, PDZRN4, PLEKHH1, MCUB, VPS4B, PDIA5, DNAJC15, MROH1, SIRAL2, BCORL1, NEK9, ELOVL2, BCL2L2-PABPN1, ORC4, MORC3, NRDE2, ZNF418,
TEKT2, SOX6, GLT1D1, LPCAT4, NUAK2, MT3, TMEM178B, TATDN2, TTI1, CLK2, POMT1, FANCF, GABRG1, KDM5B, C1orf115, SLC44A5, PGBD5, LTBP3, FJX1, CNKSR2, NRN1, FAM50B, TMEM98, H4C8, DNM1,
COL6A1, KCTD15, LSR, FLT4, FSTL1, CRELD1, CCDC184, IGSF9B, ADARB2, ATP13A1, LRRC59, PIM3, BMS1, VSTM4, CHD7, PIP5K1B, NIPBL, PAPSS1, FIP1L1, SBF2, TWSG1, L1CAM, RWDD2A, TNS3, SORCS2,
LIMK2, MRPS23, ENSG00000284431, ACTA1, PIP4K2B, SNRNP200, SYT13, ELF4, SLC49A4, WFS1, UFM1, MTMR6, WNT7A, TCN2, MRPL15, SOCS3, RPS6, TFAP2A, GGA2, THOC1, TMEM243, RAB3C, ENG, MPPED1, LRRC4,
PSMD1, RRAGC, AMMECR1L, BAALC, DOP1B, NPC2, SACK1F, MAP3K11, PPP3CC, SCN3B, AFDN, GRID2IP, UBN1, ADAM12, PUM2, MAP3K12, PCDHGA7, NAP1L3, TOMM22, FANCL, EDIL3, ZNF506, INPP5K, SORBS2, MCF2L2,
NDUFB5, MTREX, ENSG00000255330, MT-ND2, GNG11, ZNF502, VPS39, MCUR1, ACADVL, GAS2L1, CLIP1, ITGB2, NFS1, HLTF, KIAA1586, CEP15, QRICH2, PLCXD3, BRIX1, ENSG00000274944, MRM3, BCAP31, OSBPL7, TENM4, OPRD1,
SCUBE1, BRD2, SLC25A4, WRNIP1, PCDHGC5, PARP9, EDNRA, PLRG1, GTF3C4, MTRFR, CD47, AP1M1, FXYD5, C3orf70, RNF213, ABCF2-H2BK1, ADCYAP1, NEO1, ZNF587, PALLD, ENSG00000285953, THBD, RIMKLA, HLCS, TANGO6,
EIF3L, ANKRD36, GIPC1, FBXL12, RNF2, TXNDC15, STX10, NOVA2, HNRNPC, EDRF1, BCL10, MAST2, SH3BP5, TM9SF4, PPP1R11, WIPF3, FOXC1, C4orf33, KDM3A, LSM8, C11orf87, ENSG00000284292, SYN3, ZSCAN30, ZNF670,
SKIC2, COQ8A, DNAAF9, KIAA0930, FOXO3, RAB3GAP2, FAT3, POMK, TAB3, LAMP1, GGCX, CD2BP2, RNF114, KANSL1L, TARS1, S1PR3, OGA, MICU1, NPTXR, NOL10, EHD3, AK5, SLC20A2, MECOM, NCKAP5,
KLHDC8B, SLC24A3, GGT7, ATRIP, GBA2, SLC31A2, CCSER1, GRK2, LDLRAD3, DENND2A, ECH1, CEP85L, ROBO1, ANO10, LIMS1, LRRC7, SLC18B1, RALGAPA2, SCRT1, CKAP5, CRNKL1, MAGI1, HERPUD1, DNM1L, KIAA1549,
TMEM150C, VWF, SNX6, ZKSCAN5, TRNP1, SLC7A6, CHSY1, SPINDOC, RHOA, FSD1L, FLT1, PCDHGB7, KCNJ6, TMEM161B, CNIH1, KIAA0232, AXIN1, KIAA1958, FMNL3, SUPT6H, APBB1, PADI2, TMEM134, HECW2, MRPL3,
ENSG00000213204, AARS2, ANXA11, PPP1R10, MT-CO2, ITGA7, PLBD2, CSPP1, XKR4, GAS7, MAPK10, API5, PROCR, DPH5, MYOF, ADRA1B, NUP160, SDF2L1, BLOC1S5-TXNDC5, TTF2, PCDHGA8, ATP9A, KIF2A, PHF3, UFSP2,
ZNF697, FRRS1L, SLC32A1, ZNHIT6, UTP6, IER2, MSRA, TRMT2B, IPMK, RAC1, MAP1A, NPHP3-ACAD11, TMEM132A, CIAO1, CNR1, MTNAP1, PPP1R3C, DDB2, SDC3, UBQLN1, TMEM203, CTCF, INTS4, DEF8, NOM1,
PSMC4, DPYSL5, ALDH5A1, WDR13, TMC7, ADAMTS1, SYT14, NCAN, NIPAL3, UGDH, NEFM, ADCY4, TRIP4, DIDO1, MAP4, MRPL42, MOB3B, SALL1, APC2, GUF1, PDE8B, DDX54, MAPK4, KLHDC1, FBRS,
SPTB, EDEM1, THAP4, MINDY2, SPTLC1, ARIH2, CCT2, RPIA, HDAC10, FLYWCH1, IGFBP4, PDK1, ZNF407, PUM1, MRTFB, ZNF34, WDR46, NAA60, TRMT2A, DCN, GPR171, KANSL2, MARCHF1, POLR2D, TPBGL,
GCLM, NKAPD1, SMIM8, INPP4A, GPC5, GABRA1, TTLL11, METTL14, DENND5B, TOPBP1, WBP4, CD59, HELZ, SMPD1, IMMT, ARHGEF17, MAP4K4, EFNA3, POLR3F, ERMN, MLLT10, MAOB, SPECC1L-ADORA2A, TAF15, POFUT2,
BPGM, ATPAF1, SAV1, ADGRA3, ZNF652, UGGT1, ATP5PO, LMTK3, TMEM248, FAM241A, PCDHGB4, TMEM178A, ANXA7, NGEF, FAU, NPHP4, TPT1, ZBTB39, DLG2, PLPPR1, ZNF880, PPM1F, RPUSD4, CXXC5, CD68,
WDR54, STMN4, SPOCK1, TBC1D4, IFNAR2-IL10RB, PRP4K, DLG1, CSMD3, IPO11, ASTN2, ELAPOR2, NTAN1, HTR1A, PLEKHA5, ARK2N, TBC1D22A, IDH3G, TM4SF18, SLC25A32, ENSG00000111780, TMOD1, LAMB2, TMEM115, ASPRV1, ENSG00000289692,
D2HGDH, DMAC2, HTD2, HSPA2, ATL1, UBE2V1, NHSL2, RBBP7, RMDN2, CBL, NBAS, VWA8, RIOX2, EPM2AIP1, DMXL2, ERBB3, TTC13, EIF4ENIF1, CCNH, GOLGA8A, MYO16, PACS1, CHML, CNEP1R1, PRKCG,
SMIM15, THOC7, MADD, DNAJC1, FCGBP, RBM25, RSBN1L, CASKIN1, ENSG00000255439, GPC1, CAMK1D, OPRK1, SAP30, LSS, PRTFDC1, MUL1, TLNRD1, IBTK, HEPACAM, RAB2B, DHRS4, ST8SIA5, PSME3IP1, MRPL34, SLITRK3,
KIRREL1, ABCG2, NR5A2, GLUD1, PTPN21, SYT16, KCTD3, MROH6, CORO2B, USP10, HSPA12A, C19orf53, FNDC4, MCTP1, MAPK11, CITED4, ADGRE5, SIRPB1, ZDHHC6, C1QB, KNSTRN, BRPF3, FBXL20, DLC1, SMAD6,
QPCT, MMP24, VPS33B, ADCY2, PCID2, ABRAXAS1, ZBTB10, CCP110, TLL2, ARMCX1, PIGF, CNTN2, ZNF554, FKBP4, ZNF592, TBC1D10A, PARP8, PCDHGA10, NOTCH1, PINX1, ARX, DNAH5, ZNF428, THADA, UBA3,
GRM5, PIP4K2A, TARS3, FAM114A2, PCNX4, JAM2, KANSL3, OBSL1, MRTO4, SHISA4, EIF4E2, TSNARE1, ZBTB26, RSPO3, NNT, C1QL1, AGT, RER1, NR2F6, PTPRA, UBR1, VPS16, LIMD2, SLC35H1, TRIM72,
AP3D1, PARP2, DISC1, DPP6, DENND5A, GFPT1, SRXN1, DARS1, DYRK1A, MAPKBP1, ZNF558, GPS1, PLA2G15, PTAFR, CRYM, FAHD2B, GBE1, LRRC1, PPP2R5C, WDR43, EPHA6, USP28, SSTR2, TMEM101, ENSG00000272617,
CYP46A1, PPFIBP1, HCFC2, RPA3, CORO1B, ZNF354C, ENSG00000286192, OIT3, DUSP6, PLEKHA6, TBP, TRIM47, KCNS2, ENSG00000256861, ASIC2, MAP10, PEX19, TCEA1, CRAMP1, TRAPPC11, MFGE8, MRPL10, ATP13A2, PRNP, DGUOK,
PRRC2A, ENSG00000285982, PLA2R1, LNX2, FAAP100, UTRN, PITHD1, KCNA1, NARS1, DCLRE1B, ATXN2, DAD1, MYO18A, GPM6A, CHD8, ITGA6, CUL7, C1S, FOXG1, SUGP2, NXF1, ZFR, SDAD1, KICS2, THOC2,
ABCC8, KITLG, POM121C, CLCN6, EMB, PCDHA3, FCHSD2, SMARCE1, RGS7, TTC39C, SLC4A7, CRYZL1, WDR31, RAVER2, METTL18, PTPRO, RPAP3, IRAG1, CTSH, PHF20L1, FRY, AGK, BBS1, ILF2, GGA3,
WDR19, PAQR4, SERPINA3, LRFN4, SUDS3, ENSG00000249209, ARPC4-TTLL3, PDCD2L, PPY, SAMM50, UNC13A, CARS1, FKBP9, NUP188, PDZD8, SPRY2, MID1IP1, LIMCH1, SDHA, ENSG00000285304, SIDT1, PEX6, STARD8, ZNF280C, PDZD4,
HTT, TMEM121, ZNF687, DIRAS2, GNA13, ENSG00000288637, PHKB, CHL1, FOXF1, TMEM265, PNRC1, KCNMA1, ZNF738, TP53BP1, USP6NL, WDR25, LTO1, CCT4, CHRNA5, CASP4, TRERF1, S100A4, HES6, USP13, MYCBP2,
GFM2, DCAF13, ENSG00000256206, COG6, TDP2, LOC128125816, LIN7B, EPCAM, CNOT8, ZNF616, TRMT10C, ENSG00000248751, ASPSCR1, MYEF2, PEX11B, DGCR8, ENSG00000285854, PRPF38B, SLC26A11, ELP5, GPLD1, ZNF85, GABBR2, ENTPD7, PCF11,
WDR7, TCF7, ADH1B, PIK3C2B, ENSG00000273259, OLA1, TM2D3, WDR59, DENND2C, GBA1, LRFN3, VEZF1, DDA1, KLHL5, PAK3, VSTM2A, CCDC171, F11R, EFR3B, SLC29A4, LASP1NB, RAB6A, BMAL2, RNF19A, JPH4,
LRRC4C, IFT81, NDUFAF5, FBXO11, BLID, SLC6A6, FXR2, GNG3, STXBP5L, AMD1, SNW1, HEATR5A, CNTNAP1, KLHL1, RHOBTB3, GJC1, ASB18, CLEC1A, MESP1, ARL4D, YIPF1, ERCC6L2, TBCD, TADA3, PIAS3,
TIMM50, GPD2, HDAC11, PNMA2, HCFC1, PLAAT3, DYNC1I2, DSCAML1, G2E3, JMJD6, E2F6, POPDC1, WSB1, DNAJC21, GLDN, LARS2, MAP3K21, ST18, TRIM2, TMTC4, GALC, BICC1, ZKSCAN1, TMEM132C, RNFT2,
MRPL21, PLXNA4, RBM8A, MYO19, IFT80, USP49, PCDH9, RTL5, SLC7A11, SPATS2, RBSN, HPCAL4, SHLD2, WDR89, CTXND1, FAM50A, LAMTOR2, GPR158, NRXN2, PXN, EWSR1, PPM1K, LRRC8A, NBN, FAM135B,
CYB5D1, ASAH2, ZC3H11A, DIAPH1, DOCK3, ASAH1, PRSS2, ATCAY, SMAD1, NDUFA3, TCF19, PIGS, DTX4, RPL7L1, TBCCD1, KIF14, SCCPDH, MGME1, ZFP14, EFEMP2, PCDHA10, MARCKS, DCTN1, MLC1, HEATR5B,
COX20, CDK13, VAMP7, EXOC3, BTBD9, COL27A1, LRRC8D, BCL7A, MPZL3, FBLL1, TMED10, TMEM177, MCFD2, NAGPA, RNF44, ZSCAN26, CHURC1-FNTB, ZNF564, PSMC5, DGCR2, GUCY1B1, CLMP, PDGFA, BPNT2, EIF2S2,
CX3CR1, BEX3, SPOCK3, RPLP0, MAPRE2, CHST15, PJA2, CENPX, GABRD, RPN1, TRAPPC13, MKKS, IMPG2, TUBB2A, CIPC, ZC4H2, TMEM88, TRAFD1, UBTF, NUCKS1, POC1B-GALNT4, SLBP, CASK, VWA5A, SLC44A1,
PCNX2, SCN1A, RIC8B, PLA1A, TWF2, MED31, SHMT1, AP4B1, SEZ6, PDCD6, TMX2, PER3, PACC1, SRRM1, TMCC2, KDM5D, SLC5A6, DLAT, NCAM1, ZBTB11, PIK3CG, DCK, APPL1, NCOA2, SLC15A2,
BORCS7, DLST, WDR73, MIGA1, HMGB1P1, CEP41, EIF1AY, KIF26A, SETBP1, PNMA8C, ATP13A4, SUSD1, JADE2, SBNO2, ANKRD26, AMN1, SLC22A15, SLU7, ZNF184, SEPTIN7, ADAP1, MAST1, UBQLN2, BACE1, KCNAB1,
SH3D19, DNASE1L1, TECTA, HSD17B12, GTPBP4, ZNF22, CBX6, PANK4, XRN2, MAL2, SDHAF3, SLC25A16, SYCP2, CISD1, ADH5, KATNA1, GID4, FAR1, PPP2R5A, MAFB, SLC66A3, TSPYL2, TAF11, NME9, PSME4,
KCTD16, ZMAT1, SEC23IP, LAMA2, BMPER, ARHGAP28, GABRA4, SPRYD3, DSCAM, RASSF4, SGTA, TMEM144, PBRM1, PTPRC, DOCK11, SUN2, ZNF268, RAI1, ALPI, IGSF22, NONO, PDCD4, CHP1, ENSG00000286235, NR3C2,
LINGO3, CLSTN1, H3C3, LRRC55, C14orf119, MPI, LOC128092252, COG7, GPAA1, PLCL1, ETHE1, LPCAT2, VAPA, HAP1, DNAJC6, INO80B-WBP1, PIK3CB, TBC1D30, APOBEC3G, PLXNA2, RNPS1, EGFR, PTPRN, STAMBPL1, PNPLA2,
SRSF7, SLC30A4, NOC3L, PCDHGB2, COASY, ARGLU1, CDC42BPA, SWAP70, KLHDC4, SRCIN1, CACNB1, BCL2L13, CPNE4, MRPS14, PDCD10, SLC7A7, SEZ6L, ARRDC3, PARP14, PHC2, SMAD9, CALM3, DCP1A, EIF3C, C6,
TSTD2, MAP1LC3B2, SLC6A16, TGM2, SPECC1, ENSG00000268193, MAGI3, APEX2, LPGAT1, SLC25A18, MAFK, FUNDC1, MARCHF9, EXOSC6, ATIC, ATP10A, MARCHF3, PINK1, UNC5A, VKORC1L1, PIANP, EIF2S3, SMIM43, PRDM16, MAB21L1,
POU6F1, TRAPPC5, CAP2, MGAT4C, PMPCB, SMG9, PIGO, EXPH5, TNC, SNX19, MAN2A2, OLFML2B, RRAGA, NBEA, GRM4, POP4, CFAP46, DTX3, TMEM120A, KMT5C, OGDH, CADPS2, KAT14, EPHB6, SLC61A1,
RANBP9, LYSMD1, CHD6, DYNC1I1, MATN2, GNG2, ZNRF1, CCDC50, TMEM201, INTS3, IDS, MAPK1IP1L, SLC25A24, EIF4A2, YIPF4, LTBP1, ITGA5, C2CD2L, NFKBIB, OGFOD3, TFPI, CTBP1, ARL6, DHTKD1, FBXO48,
AKR1B1, GPBP1L1, YBX3, PTPN11, MYCN, ENSG00000288640, CYB5B, ADGRE2, USP54, ATP1A2, KIF13B, PDF, LGALS3, TXNDC17, COL16A1, FRK, KALRN, ASH2L, TCP11L1, CACNG2, DNAJB14, SMIM17, PABPC3, YWHAH, SNU13,
ARMCX5-GPRASP2, LHFPL4, SPEG, PLXNB1, NSMAF, ATP5MF-PTCD1, TRA2A, SYT1, CREBBP, MRPS18A, MRFAP1L1, ALDOA, ENSG00000283228, IMPDH1, RIMS1, ARHGAP32, EIPR1, LONRF2, LNPK, MRTFA, POLR2H, PBX2, GNPAT, CD14, SRGAP1,
ARHGAP17, HTR4, HS2ST1, NSD3, SRSF1, LY6H, KCNK3, PABPC1, ZNF609, AKR1A1, PEF1, ABCF2, PARK7, ENSG00000256566, PDLIM7, KCTD8, CAMK4, TOB2, ENSG00000291313, WNT5A, FSTL4, CUL2, ENSG00000289517, ALDH6A1, ZFY,
DNER, SLC46A1, SNURF, TSPOAP1, TMEM158, SSX2IP, CYSLTR2, UPF3A, VPS37C, AXIN2, USP38, PPT1, SNX16, INTS6L, ZNF285, EFEMP1, PLD5, MLH1, RASA1, CD302, PDE1C, PSMD4, PCDHAC2, ARPC1A, YRDC,
SUGCT, KIAA1671, SYNGR1, MAPK9, CENPE, RAB21, BRCC3, AMFR, GNE, ABCA2, RETREG3, CELSR3, HDAC6, FOXQ1, TRIM9, ZNF141, CIMIP5, CLPX, DCHS1, COL6A2, EEF2K, RNPEPL1, COL12A1, KIAA0753, CLIC4,
ACTL6B, SV2B, KIF3C, GPRC5B, TMEM200A, ETV6, STK32A, TALDO1, OGT, NUMB, EIF1B, HDHD2, HECA, GTF2I, CELF2, CRYAB, NPNT, ENSG00000284341, AGAP1, YTHDF1, HES5, PI4K2A, SLC25A14, CPNE2, TMCC3,
SLC13A5, ITSN1, COX19, RRBP1, ENY2, SREK1, TRMT6, NAA11, ENSG00000288053, PDE3A, SPACA9, DHRS11, CRY1, SENP3-EIF4A1, CTNNBL1, PCDHGA5, PRKAR2B, HNRNPK, TTL, FAM184A, MYADM, UVRAG, CDH23, CTSD, SMIM10L3,
GREB1, PLXDC1, TEX10, PTPN9, MAGEL2, TLE3, LLPH, TLCD4-RWDD3, CX3CL1, ZSCAN22, RIMBP2, SLC25A6, CLCN5, GPRASP1, SMARCD1, TMEM179, C1orf198, NDFIP2, AK6, ANKS1B, AP1S2, MICOS10-NBL1, SHC1, ZBED4, DENND1B,
YIPF2, CLPB, ZBTB43, MDN1, GATB, XPO6, PCCB, ERICH3, NEK8, MARCHF5, NOMO2, PHF24, CHN1, TENM1, SLC16A4, AK3, MAP1S, HBB, ZBTB1, CABIN1, WSB2, TMEM175, GOLGA7, SF3B3, ACO2,
SYNGAP1, H4C4, CACNB4, GANAB, ABAT, CCDC28A, DNAL1, THY1, CDO1, RAB1A, PSMD2, NFATC2IP, FBN2, ENSG00000258539, GPR161, RIC8A, FLT3, IPO8, AMOTL2, PPP1R35, OSTF1, TDRD5, FANCI, ARID1B, RGPD8,
ZFP3, CYFIP1, ZNF121, CNP, EIF3B, P3R3URF-PIK3R3, NDUFA10, MEIS1, LSG1, ANGPT2, CSF1R, KDM4C, RAP1GAP, SH2B1, HLA-C, RAB6B, LRP8, BTAF1, THAP6, MAPK3, HERPUD2, ZNF25, ZBTB9, EYA4, SSBP4

microRNA: hsa-miR-18b-5p
